# acrosomal membrane

Organism: Canis lupus familiaris
Source: Gene Ontology annotations
Aspect: cellular component
Evidence codes: IBA biological aspect of ancestor; IEA electronic annotation

The membrane that surrounds the acrosomal lumen. The acrosome is a special type of lysosome in the head of a spermatozoon that contains acid hydrolases and is concerned with the breakdown of the outer membrane of the ovum during fertilization.

Genes annotated directly (3):
- TMEM95 (transmembrane protein 95): is active in, IBA | located in, IEA
- IZUMO1 (izumo sperm-oocyte fusion 1): is active in, IBA | located in, IEA
- CCDC136 (coiled-coil domain containing 136): is active in, IBA | located in, IEA

Genes annotated directly: located in, IEA (9):
- CAV1 (caveolin 1)
- PKDREJ (polycystin family receptor for egg jelly)
- USP8 (ubiquitin specific peptidase 8)
- PLA1A (phospholipase A1 member A)
- SERPINA5 (serpin family A member 5)
- TRIP11 (thyroid hormone receptor interactor 11)
- SPACA3 (sperm acrosome associated 3)
- SPACA1 (sperm acrosome associated 1)
- PCSK4 (proprotein convertase subtilisin/kexin type 4)

Further genes annotated to more specific terms (5):
EQTN, LOC102156626, SPACA4, TEKT3, TMEM190

Identifier: GO:0002080
Parent terms: is a secretory granule membrane; part of acrosomal vesicle
Child terms with annotated genes: inner acrosomal membrane (4); outer acrosomal membrane (3)
